Organism: Drosophila melanogaster
Source: FlyBase gene groups

Members (2):
- Iswi (Imitation SWI)
- tou (toutatis)

Gene group: Norc complex (NORC)
Identifier: FBgg0000293
Parent terms: subgroup of Iswi complexes (ISWI)
